# Undetermined cells, Embryoid body

Organism: Homo sapiens
Source: singleCellBase
Tissue: Embryoid body

Markers, PMID 30827876 (2):
- LHX2 (LIM homeobox 2)
- NR2F

Papers: Single-Cell RNA Sequencing of Human Embryonic Stem Cell Differentiation Delineates Adverse Effects of Nicotine on Embryonic Development
